# transmembrane transport

Organism: Schizosaccharomyces pombe
Source: Gene Ontology annotations
Aspect: biological process
Evidence codes: IBA biological aspect of ancestor; IC inferred by curator; IEA electronic annotation; ISM sequence model

The process in which a solute is transported across a lipid bilayer, from one side of a membrane to the other.

Genes annotated directly (4):
- SPOM_SPCC553.12C (transmembrane transporter): involved in, ISM
- SPOM_SPBC405.03C (transporter): involved in, ISM
- mug111 (protein mug111): involved in, ISM
- SPOM_SPAC6F6.04C (transporter): involved in, IC

Genes annotated directly: involved in, IEA (132):
- aat1 (amino acid permease)
- agp3 (amino acid transporter)
- amf1 (transporter Amf1)
- anc1 (ATP:ADP antiporter Anc1)
- bfr1 (plasma membrane brefeldin A efflux transporter Bfr1)
- caf5 (plasma membrane spermine family transmembrane transporter Caf5)
- cat1 (plasma membrane arginine/lysine amino acid transmembrane transporter Cat1)
- cch1 (calcium channel protein Cch1)
- cis4 (Golgi zinc importer, CDF family, Cis4)
- dal51 (dipeptide transmembrane transporter Dal51)
- dal52 (dipeptide transmembrane transporter)
- dip5 (amino acid transporter Dip5)
- fet4 (iron/zinc ion transporter)
- fsf1 (sideroflexin Fsf1)
- fur4 (plasma membrane uracil transmembrane transporter)
- ght1 (plasma membrane high-affinity glucose:proton symporter Ght1)
- ght2 (plasma membrane glucose/fructose:proton symporter Ght2)
- ght3 (plasma membrane gluconate:proton symporter Ght3)
- ght4 (hexose transporter Ght4)
- ght5 (plasma membrane high-affinity glucose/fructose:proton symporter Ght5)
- ght6 (plasma membrane glucose/fructose:proton symporter Ght6)
- ght8 (hexose transporter Ght8)
- hem25 (glycine transporter Hem25)
- hfl1 (transporter Hfl1)
- hut1 (UDP-galactose transporter HUT1)
- isp4 (plasma membrane OPT oligopeptide transmembrane transporter family Isp4)
- isp5 (amino acid transmembrane transporter Isp5)
- itr1 (myo-inositol transmembrane transporter Itr1)
- itr2 (plasma membrane myo-inositol transmembrane transporter)
- leu5 (coenzyme A transporter)
- liz1 (plasma membrane pantothenate transmembrane transporter Liz1)
- mae1 (plasma membrane malate/succinate:proton symporter Mae1)
- mce1 (citrate transporter)
- meu22 (amino-acid permease)
- mfs1 (MFS family transmembrane transporter Mfs1)
- mmt1 (mitochondrial iron ion transporter)
- mnr2 (vacuolar CorA family magnesium ion transmembrane transporter Mnr2)
- mrs3 (mitochondrial iron ion transporter)
- mrx21 (coenzyme A/ diphosphate transporter)
- msy1 (MS ion channel protein 1)
- msy2 (MS ion channel protein 2)
- nhe1 (plasma membrane/prospore membrane sodium ion/proton antiporter Nhe1/Sod2)
- nrg1 (amino-acid permease)
- odc1 (2-oxoadipate/2-oxoglutarate transporter)
- opt3 (OPT oligopeptide transporter family protein)
- osr2 (potassium channel subunit)
- pdr1 (ABC transmembrane transporter Pdr1)
- per1 (amino acid permease)
- pet801 (mitochondrial carrier, S-adenosylmethionine)
- pgt1 (plasma membrane glutathione transmembrane transporter Pgt1)
- pho84 (inorganic phosphate transporter)
- pho841 (inorganic phosphate transporter Pho841)
- pho842 (inorganic phosphate transporter)
- pho843 (inorganic phosphate transporter)
- por1 (voltage-dependent anion channel protein)
- ptr2 (PTR family peptide transporter)
- put4 (proline transmembrane transporter Put4)
- rim2 (mitochondrial pyrimidine nucleotide transporter)
- sod22 (plasma membrane sodium ion/proton antiporter Sod22)
- SPBC460.01c
- SPBC460.05
- SPOM_SPAC1039.01 (amino acid permease)
- SPOM_SPAC1039.04 (carboxylic acid transmembrane transporter)
- SPOM_SPAC11D3.06 (MatE family transporter)
- SPOM_SPAC11D3.08C (amino-acid permease)
- SPOM_SPAC11D3.18C (carboxylic acid transmembrane transporter)
- SPOM_SPAC1399.01C (transporter)
- SPOM_SPAC15A10.06 (CPA1 sodium ion/proton antiporter)
- SPOM_SPAC16A10.01 (uncharacterized protein)
- SPOM_SPAC1B3.15C (vitamin H transporter)
- SPOM_SPAC29B12.14C (purine transporter)
- SPOM_SPAC323.07C (MatE family transporter)
- SPOM_SPAC3A12.06C (sodium/calcium exchanger)
- SPOM_SPAC5D6.04 (auxin family transmembrane transporter)
- SPOM_SPAC7D4.12C (uncharacterized protein)
- SPOM_SPAC869.03C (urea transporter)
- SPOM_SPAC922.05C (transporter)
- SPOM_SPAC977.17 (MIP superfamily protein)
- SPOM_SPAPB1E7.08C (transporter)
- SPOM_SPAPB24D3.02C (amino-acid permease)
- SPOM_SPBC12D12.05C (calcium-binding subfamily carrier protein)
- SPOM_SPBC15C4.04C (amino-acid permease)
- SPOM_SPBC1604.04 (thiamine pyrophosphate transporter)
- SPOM_SPBC1652.02 (APC amino acid transporter)
- SPOM_SPBC1683.12 (nicotinic acid plasma membrane transporter)
- SPOM_SPBC19C7.11 (ClC chloride channel)
- SPOM_SPBC23G7.13C (urea transporter)
- SPOM_SPBC27B12.12C (CorA family magnesium ion transporter)
- SPOM_SPBC359.01 (amino-acid permease)
- SPOM_SPBC887.02 (ClC chloride channel)
- SPOM_SPBC887.17 (transmembrane transporter)
- SPOM_SPBPB10D8.01 (cysteine transporter)
- SPOM_SPBPB10D8.04C (transporter)
- SPOM_SPBPB10D8.05C (transporter)
- SPOM_SPBPB10D8.06C (transporter)
- SPOM_SPBPB10D8.07C (transporter)
- SPOM_SPBPB8B6.02C (urea transporter)
- SPOM_SPCC18.02 (transporter)
- SPOM_SPCC285.05 (purine nucleoside transmembrane transporter)
- SPOM_SPCC320.08 (transporter)
- SPOM_SPCC330.07C (transporter)
- SPOM_SPCC4B3.13 (MatE family transporter)
- SPOM_SPCC584.13 (gamma-aminobutyric acid/polyamine transporter)
- SPOM_SPCC613.01 (transporter)
- SPOM_SPCC613.02 (transporter)
- SPOM_SPCC74.04 (gamma-aminobutyric acid/polyamine transporter)
- SPOM_SPCC757.11C (transporter)
- SPOM_SPCC757.13 (dipeptide transmembrane transporter)
- SPOM_SPCC794.03 (thiamine transporter)
- SPOM_SPCC794.06 (TDT malic acid transporter)
- SPOM_SPCPB1C11.02 (amino-acid permease)
- SPOM_SPCPB1C11.03 (cysteine transporter)
- sst1 (calcium permease)
- sul1 (sulfate transporter)
- sul2 (sulfate transporter)
- tgp1 (plasma membrane glycerophosphodiester transmembrane transporter)
- thi9 (plasma membrane thiamine/proton high affinity transmembrane transporter Thi9)
- tna1 (nicotinic acid plasma membrane transporter)
- tom40 (TOM complex subunit Tom40)
- trk1 (plasma membrane potassium ion transmembrane transporter Trk1)
- trk2 (plasma membrane potassium ion transmembrane transporter Trk2)
- ugo1 (transport protein Ugo1)
- vcx1 (CaCA proton/calcium exchanger)
- vhc1 (vacuolar membrane cation-chloride cotransporter Vhc1)
- vht1 (plasma membrane vitamin H transmembrane transporter Vht1)
- yea4 (NST UDP-N-acetylglucosamine transporter)
- yea6 (NAD+ transporter)
- ymc1 (transporter Ymc1)
- zhf1 (ER zinc importer, CDF family, Zhf1)
- zip2 (zinc transporter)
- zip3 (ZIP zinc transporter 1)
- zrt1 (high-affinity Zn(2+) transporter Zrt1)

Genes annotated directly: involved in, IEA; IBA (44):
- SPOM_SPCC794.04C (transporter)
- str3 (siderophore-Fe(3+) transporter Str3)
- plt1 (phosphate transporter)
- ctl1 (choline transmembrane transporter family protein)
- SPOM_SPBPB2B2.16C (MFS family membrane transporter)
- SPOM_SPCC320.05 (sulphate transporter)
- SPOM_SPCC1529.01 (transporter)
- SPOM_SPBC530.15C (spermidine family transporter)
- SPOM_SPBC530.02 (transporter)
- abc2 (ATP-binding cassette glutathione S-conjugate transporter Abc2)
- SPOM_SPCC965.13 (pyridoxal family membrane transporter)
- vba2 (vacuolar amino acid uptake transporter)
- SPOM_SPBC1271.10C (transporter)
- str2 (siderophore-Fe(3+) transporter Str2)
- SPOM_SPBC409.08 (spermine family transporter)
- atm1 (ABC family Fe transporter Atm1)
- SPOM_SPCC576.17C (pyridoxamine/pyridoxine/pyridoxal transmembrane transporter)
- mfs3 (spermidine family transporter)
- SPOM_SPBC36.01C (spermidine family transporter)
- mdl1 (peptide-transporting ATPase)
- flx1 (FAD transporter)
- mam1 (M-factor transmembrane transporter Mam1)
- SPOM_SPBC1348.05 (transporter)
- mfs2 (MFS family membrane transporter)
- abc3 (multi drug resistance-associated protein abc3)
- thi7 (transporter Thi7)
- SPOM_SPCC569.05C (spermidine family transporter)
- abc4 (vacuolar phytochelatin and glutathione S-conjugate ABC family transmembrane transporter Abc4)
- bsu1 (vitatmin B6 import carrier Bsu1)
- SPOM_SPAC750.02C (transporter)
- SPOM_SPAC3H1.06C (transporter)
- SPOM_SPBC36.02C (spermidine family transporter)
- fnx2 (vacuolar amino acid transmembrane transporter Fnx2)
- mfc1 (transporter mfc1)
- abc1 (ABC transmembrane transporter Abc1/Ybt1)
- SPOM_SPAC1399.02 (transporter)
- SPOM_SPBC947.06C (spermidine family transporter)
- hmt1 (vacuolar phytochelatin and glutathione S-conjugate ABC family transmembrane transporter Hmt1)
- SPOM_SPAC14C4.07 (transporter)
- pmd1 (leptomycin transmembrane transporter Pmd1)
- fnx1 (vacuolar amino acid transmembrane transporter Fnx1)
- kha1 (potassium ion/proton antiporter Kha1)
- str1 (siderophore-Fe(3+) transporter Str1)
- SPOM_SPBC16A3.17C (transporter)

Genes annotated directly: involved in, IBA (7):
bor1 cta4 cta5 pkd2 SPOM_SPCC1672.11C trp663 vsb1

Further genes annotated to more specific terms (160):
sec61, pma2, vma1, oac1, pex8, pma1, atp6, atp4, SPOM_SPBC21B10.09, SPOM_SPBC1703.13C, atg22, meu29, SPOM_SPAC2E12.03C, cox7, cyt1, tom6, fex1, ssc1, tom70, SPOM_SPAC57A7.15C, fip1, sec6102, sut1, tim44, pmr1,
mrs2, SPOM_SPBC1271.05C, pex14, ctr4, tim22, atp9, vma5, vtc4, mtm1, tim11, pet1, amt3, pam17, SPOM_SPAC2G11.09, cob1, ste24, mpc2, mme1, tim23, SPOM_SPAC977.14C, vma11, vma4, vma2, mug86, tsp0,
mcp60, sbh1, prt1, vma6, cox8, vma8, xdj1, gms2, tim15, rip1, pex12, vma9, cta3, pex5, cox9, stm1, mge1, cox3, ctr5, atp7, qcr10, atp18, srp54, yhm2, pex1,
tim21, amt2, SPOM_SPAC4C5.03, tom20, gdt1, srp14, vph1, sec62, vma7, rsn1, vma16, trp1322, pcl1, ctr6, cox12, bxi1, ccc2, vma3, qcr6, atp2, mgr2, qcr7, pas4, SPOM_SPBC3E7.11C, cox13,
SPOM_SPAP14E8.05C, tom7, SPOM_SPBC365.16, gdt2, sec66, ort1, tom5, pet802, tim16, amt1, tim50, tim14, SPOM_SPCC16C4.04, cox5, pex7, zrg17, pex13, SPOM_SPAC2F3.18C, ubc16, cox4, SPOM_SPAC4G8.08, sil1, avt3, pmc1, avt5,
cox1, atp20, atp8, sss1, pet3, vma13, pex16, vma10, vtc2, SPOM_SPAC23H3.12C, yam8, gms1, cox6, frp1, ggc1, SPOM_SPAC4H3.01, pdt1, fio1, atp1, nic1, pet2, mam301, btn1, SPOM_SPAC24H6.13, tim17,
hsp10, pex6, vrg4, spx2, tom22, fex2, cox2, mpc1, qcr2, nrf1

Identifier: GO:0055085
Synonyms: membrane transport
Parent terms: is a transport; is a cellular process
Child terms with annotated genes: sulfite transmembrane transport (4); glycerophosphodiester transmembrane transport (1); amino acid transmembrane transport (46); nucleotide-sugar transmembrane transport (7); polyol transmembrane transport (2); carbohydrate transmembrane transport (8); monoatomic ion transmembrane transport (125); vacuolar transmembrane transport (21); phosphate ion transmembrane transport (7); borate transmembrane transport (1); vitamin transmembrane transport (6); oligopeptide transmembrane transport (10); RNA import into mitochondrion (1); azole transmembrane transport (6); xenobiotic export from cell (8); cytosol to endoplasmic reticulum transport (2); protein transmembrane transport (49); urea transmembrane transport (3); phytochelatin transmembrane transport (3); ammonium transmembrane transport (4); methylammonium transmembrane transport (2); purine-containing compound transmembrane transport (11); pyrimidine-containing compound transmembrane transport (7); import across plasma membrane (43); export across plasma membrane (22); cytosol to Golgi apparatus transport (3); nucleoside transmembrane transport (4); nucleotide transmembrane transport (7); S-adenosyl-L-methionine transmembrane transport (2); polyamine transmembrane transport (7); sulfate transmembrane transport (4); carboxylic acid transmembrane transport (37); mitochondrial transmembrane transport (32)
